Transcription factor: ATF5 (activating transcription factor 5)
Species: Homo sapiens
Database: ChEA3 tissue library, cervix
Content: genes co-expressed with the factor in samples of this tissue

Co-expressed genes (300):
KCTD5 WBP1LP2 SGTA ZNF784 PRKAR1B SAMD10 ZNF768 RRAS PPDPF CCDC86 SLX9 HSPBP1 SAMD1 DOHH POLR2E CPTP UBQLN4P1 CDK5R2 BORCS8-MEF2B VPS37C PAGR1 SPINDOC ATP5MF-PTCD1 MRPL28 JOSD2
CDC37 ZYX PPP4C MEN1 INTS15 WIZ HMGA1 ELK1 CCDC124 PRMT1 AC005077.14 UBQLN4 SSTR5 CFAP184 RRP9 THAP4 R3HDM4 TCF3 ZNF777 ZNF653 RPS2 NFKBIL1 NOC4L SF3A2 B4GALT2
CDC34 ADISSP BCL7B PIERCE1 PRR14 PEX14 SRM KLF16 FBRSL1 FHL3 FGF17 ZNF837 ZNF865 AC005943.2 U2AF2 ZNF358 FBL DMTN SCAF1 MEA1 ADRM1 ZNF579 AGPAT2 RPL23AP42 CAPNS1
RNF208 CHERP ARHGDIA PPP6R1 GDF1 SCAMP2 LYPLA2 TMUB1 RAB11B FAM222B TSC22D4 KMT5AP1 PCBD1 MBD6 RNF187 FBXL16 TRIR NUP62 NACC1 RELA FAM32A COPE RHOC POMGNT2 MMP23B
BTBD2 NR1H2 SURF2 RTL8A TEAD4 MAP1S NUDC AATF GARIN5A ZFPL1 PLP2 BBLN ELOF1 PCGF2 ARF5 GALR2 AC112497.1 RPS2P5 PPP1R11 SPR RASGEF1C PYCR1 CARM1 CFAP161 CLTB
PFN1 EMD FKBP8 UBTF CD2BP2 MAPKAPK3 MRPL54 GAGE2E CTD-2550O8.5 TAF4 TTC9B RAB35 CCNB3 HHLA1 RAVER1 FXYD5 MSLNL DNTTIP1 XKR8 RBM38 CHMP4B ZBTB9 EEFSEC SPATC1L MCRIP2P1
SF3B4 RARA ORAI1 RAMACL TNRC18P2 SH3GL1 PEMT AC004057.1 FARSA BCKDK SF3A1 LSM12P1 TMCC2 SH2B2 ABHD17C PRELID1 ANKRD24 UBL7 MRPL4 SLC19A1 MRPS18A MED25 IMPDH1 ZNF497 AKT1S1
PHETA1 UBE2I HYAL3 SYS1-DBNDD2 MRPS12 PLIN3 RPL29 SETD1A RAB40C BCAT2 UBL4A CST3 ZNF524 GNMT RAB8A PRDX5 ZNF581 CCDC102A HCG4B BCL2L12 FAM222A BRME1 CAMSAP3 ULBP3 SYDE1
ARF1 ZNF48 SERPINF2 TICAM1 C11orf24 SF1 PRKCSH CTRL RPL28 COTL1 ST20-MTHFS GIT1 RANP1 ARID3C MPG EIF3G RAD23A ALDOA NTS GPX1 ELF4 ZBTB12 CIZ1 CDIP1 RPS11
DYNLRB1 FNDC8 PRPF19 RPL18 LHPP AK8 SH3KBP1 AC129492.1 EBNA1BP2 B4GALT7 SPACDR PPP1R14B FCHO1 TFE3 RP5-1087E8.2 GDI1 PIGT SRMS SPRYD3 UBE2S FOXF2 ARL8A NDUFB7 FNTB SSNA1
CTDNEP1 C17orf100 POLR1G CH507-42P11.2 YIPF2 SMYD5 CDK2AP2 C1QL1 PRKCG EEF2 SYNGR4 FAM241B RPRML RP11-321N4.5 C13orf42 MATK WASF1 TUBB4B CA5BP1 ABCD1 PPAN-P2RY11 KCND1 FBXL14 RPS28P7 KLK1
RUVBL2 FLOT2 FSCN1 THAP11 GYS1 CITED2 PHB1 CNOT3 AC145212.2 PDAP1 DNAAF5 AGPAT1 TPBG KIAA2013 SLC38A5 RP11-5A19.5 CDC42EP1 SMG7 WBP11 KRTAP5-1 MRPL12 FOLR1 PSMD4P1 TNNC2 RP11-343C2.11
